cellular response to caloric restriction (GO:0061433)
Homo sapiens, miEAA, GO Annotations indirect mature

microRNAs (2):
- hsa-miR-21-5p
- hsa-miR-7-5p
